# endopeptidase activity

Organism: Mus musculus
Source: Gene Ontology annotations
Aspect: molecular function
Further genes annotated only to more specific terms: 329
Evidence codes: IBA biological aspect of ancestor; IDA direct assay; IEA electronic annotation; IGI genetic interaction; IMP mutant phenotype; ISO sequence orthology; ISS sequence or structural similarity

Catalysis of the hydrolysis of internal, alpha-peptide bonds in a polypeptide chain.

Genes annotated directly (53):
- Adam10 (a disintegrin and metallopeptidase domain 10): enables, IDA (has input Dll1) PMID:12794186; IDA PMID:17245433; IMP PMID:29325091; IMP PMID:29430990; 3 more
- Adam17 (a disintegrin and metallopeptidase domain 17): enables, IDA PMID:17245433; IEA; ISO
- Adam7 (a disintegrin and metallopeptidase domain 7): enables, IDA PMID:15574878
- Adamts13 (ADAM metallopeptidase with thrombospondin type 1 motif 13): enables, IDA PMID:15136581; IMP PMID:16200209; ISO; IEA
- Adamts15 (ADAM metallopeptidase with thrombospondin type 1 motif 15): enables, IMP PMID:23233679; IDA PMID:24220035; IEA
- Adamts20 (ADAM metallopeptidase with thrombospondin type 1 motif 20): enables, IDA PMID:18454205; IEA
- Adamts5 (ADAM metallopeptidase with thrombospondin type 1 motif 5): enables, IMP PMID:23233679; IEA
- Adamts9 (ADAM metallopeptidase with thrombospondin type 1 motif 9): enables, IDA PMID:18454205; IEA
- Bace1 (beta-site APP cleaving enzyme 1): enables, IDA PMID:15123597; IMP (part of signaling receptor ligand precursor processing; occurs in plasma membrane; has input Nrg1) PMID:17099708; IEA; ISO
- Casp3 (caspase 3): enables, IDA PMID:12124386
- Casp6 (caspase 6): enables, IDA (has input Park7) PMID:22555455; ISO
- Casp8 (caspase 8): enables, IDA (has input Cyld) PMID:22037414; IMP (occurs in fibroblast; has input Cyld) PMID:22037414; IDA PMID:32971525
- Cd46 (CD46 antigen, complement regulatory protein): contributes to, ISO
- Cela2a (chymotrypsin-like elastase family, member 2A): enables, ISS; ISO
- Cps1 (carbamoyl-phosphate synthetase 1): enables, ISO; IEA
- Ctsb (cathepsin B): enables, IMP PMID:28835281; ISO
- Ctsd (cathepsin D): enables, IDA PMID:26467158; IDA (part of insulin receptor recycling; part of insulin catabolic process; occurs in endosome lumen; has input Ins2) PMID:27703010; ISO; IEA
- Ctsh (cathepsin H): enables, IMP PMID:14766755; ISS; IEA; ISO
- Ctsl (cathepsin L): enables, IMP (has input Hpse; has output Hpse) PMID:18450756; IMP PMID:28835281
- Dhh (desert hedgehog): enables, ISS
- F2 (coagulation factor II): enables, IMP (part of G protein-coupled receptor signaling pathway; occurs in type B pancreatic cell; directly positively regulates receptor ligand activity) PMID:26742564
- F7 (coagulation factor VII): enables, ISO; IEA
- F9 (coagulation factor IX): enables, ISS; IEA; ISO
- Gzmm (granzyme M (lymphocyte met-ase 1)): enables, IDA PMID:15454490
- Ide (insulin degrading enzyme): enables, IDA (part of insulin receptor recycling; part of insulin catabolic process; occurs in endosome lumen; has input Ins2) PMID:27703010; ISS; ISO
- Ihh (Indian hedgehog): enables, ISS
- Immp2l (IMP2 inner mitochondrial membrane peptidase-like (S. cerevisiae)): enables, IBA; IEA
- Jmjd7 (jumonji domain containing 7): enables, IBA; IEA
- Kel (Kell metallo-endopeptidase): enables, ISS PMID:11132157
- Klk13 (kallikrein related-peptidase 13): enables, IDA (has input Il1b) PMID:16423834
- Malt1 (MALT1 paracaspase): enables, ISS; IBA; IEA; ISO
- Mbtps1 (membrane-bound transcription factor peptidase, site 1): enables, IDA PMID:15938716
- Mmp8 (matrix metallopeptidase 8): enables, IMP (has input Tnf; part of positive regulation of tumor necrosis factor production; occurs in microglial cell) PMID:25049354; ISO; IEA
- Napsa (napsin A aspartic peptidase): enables, IMP PMID:14766755; IEA; ISO
- Ncstn (nicastrin): contributes to, IMP PMID:17913918; IDA PMID:19457123
- Pappa (pregnancy-associated plasma protein A): enables, IDA PMID:11985604; IEA
- Parl (presenilin associated, rhomboid-like): enables, IMP (has input Pink1) PMID:21138942; IMP PMID:36658222; IEA; ISO
- Pcsk1 (proprotein convertase subtilisin/kexin type 1): enables, IDA PMID:9242664; ISO
- Pcsk2 (proprotein convertase subtilisin/kexin type 2): enables, IDA PMID:9242664
- Pcsk5 (proprotein convertase subtilisin/kexin type 5): enables, IDA PMID:18519639; IDA PMID:9242664; ISO
- Plg (plasminogen): enables, IBA; ISO
- Psen1 (presenilin 1): enables, IMP (has input App) PMID:10206645; IMP (has input Notch1) PMID:10206645; IMP PMID:11262239; IMP PMID:11953314; 8 more
- Psen2 (presenilin 2): enables, IMP PMID:17556541; IGI with Psen1 PMID:17920016
- Psmb3 (proteasome (prosome, macropain) subunit, beta type 3): enables, ISO PMID:10436176
- Psmd14 (proteasome (prosome, macropain) 26S subunit, non-ATPase, 14): enables, ISS PMID:9727008
- Rce1 (Ras converting CAAX endopeptidase 1): enables, IMP (part of CAAX-box protein maturation) PMID:10085069; ISS; IEA; ISO
- Ren1 (renin 1 structural): enables, IDA (occurs in adipocyte) PMID:19293336; ISO; IEA
- Ren2 (renin 2 tandem duplication of Ren1): enables, IDA PMID:19307186; ISO; IEA
- Rhbdd1 (rhomboid domain containing 1): enables, ISO; ISS PMID:22624035
- Shh (sonic hedgehog signaling molecule): enables, IDA PMID:8824192
- Tmem59 (transmembrane protein 59): enables, IDA PMID:15574878
- Tpp1 (tripeptidyl peptidase I): enables, IBA; ISO; IEA; ISS PMID:14609438
- Zmpste24 (zinc metallopeptidase, STE24): enables, IDA PMID:17652517; IEA; ISO

Genes annotated directly: enables, IEA; ISO (22):
- Elane (elastase, neutrophil expressed)
- Ace2 (angiotensin converting enzyme 2)
- Clpp (caseinolytic mitochondrial matrix peptidase proteolytic subunit)
- Mmp3 (matrix metallopeptidase 3)
- Pidd1 (p53 induced death domain protein 1)
- Nln (neurolysin (metallopeptidase M3 family))
- Mmp14 (matrix metallopeptidase 14 (membrane-inserted))
- Pcsk9 (proprotein convertase subtilisin/kexin type 9)
- Ace (angiotensin I converting enzyme)
- Mme (membrane metallo endopeptidase)
- Ece1 (endothelin converting enzyme 1)
- Mmp13 (matrix metallopeptidase 13)
- Fap (fibroblast activation protein)
- Htra4 (HtrA serine peptidase 4)
- Mmp9 (matrix metallopeptidase 9)
- Capn7 (calpain 7)
- Mmp7 (matrix metallopeptidase 7)
- Mmp2 (matrix metallopeptidase 2)
- Pcsk6 (proprotein convertase subtilisin/kexin type 6)
- Furin (furin, paired basic amino acid cleaving enzyme)
- Htra3 (HtrA serine peptidase 3)
- Corin (corin, serine peptidase)

Genes annotated directly: enables, ISO (31):
Adamts3 Atg4b Casp1 Casp12 Cfd Cma1 Cpne1 Egfbp2 Erap1 Klk1 Klk1b1 Klk1b11 Klk1b16 Klk1b21 Klk1b22 Klk1b24 Klk1b26 Klk1b27 Klk1b3 Klk1b4 Klk1b5 Klk1b8 Klk1b9 Mipep Mmel1
Mmp1b Nlrp1a Nlrp1b Pmpca Pmpcb Prep

Genes annotated directly: enables, IBA (9):
- Psmb7 (proteasome (prosome, macropain) subunit, beta type 7)
- Psmb5 (proteasome (prosome, macropain) subunit, beta type 5)
- Psmb9 (proteasome (prosome, macropain) subunit, beta type 9 (large multifunctional peptidase 2))
- Psmb6 (proteasome (prosome, macropain) subunit, beta type 6)
- Immp1l (IMP1 inner mitochondrial membrane peptidase-like (S. cerevisiae))
- Psmb11 (proteasome (prosome, macropain) subunit, beta type, 11)
- Pik3ip1 (phosphoinositide-3-kinase interacting protein 1)
- Psmb8 (proteasome (prosome, macropain) subunit, beta type 8 (large multifunctional peptidase 7))
- Psmb10 (proteasome (prosome, macropain) subunit, beta type 10)

Genes annotated directly: enables, IEA (6):
Adamts1, Kdm8, Adamts10, Adamts6, Trabd2b, Pappa2

Shown not to apply (2):
- Hgf (hepatocyte growth factor): enables, IBA
- Mst1 (macrophage stimulating 1 (hepatocyte growth factor-like)): enables, IBA

Identifier: GO:0004175
Parent terms: is a peptidase activity
Child terms with annotated genes: aspartic-type endopeptidase activity (30); cysteine-type endopeptidase activity (84); metalloendopeptidase activity (118); serine-type endopeptidase activity (201); threonine-type endopeptidase activity (9); signal peptidase activity (5); oligopeptidase activity (5)
